PMC6935105-40170 2019 206 MOESM9 ESM.xlsx-HIF2 Up VENN-1201 Elements Included Exclusively In HIF2 Target
Homo sapiens, Enrichr library Rummagene signatures

Study: PMC6935105
Set type: gene sets mined from supplementary tables of open-access papers
Resource: https://rummagene.com/

Labelled up (1032):
ARMCX3, INTS3, TRAPPC1, EHD2, SRPK2, TSKU, JARID2, AKR1A1, SLC35B3, TPP1, RAD51, ZNF880, SMARCA2, TNC, DENND10, MBTD1, CBLB, PTPRF, NHSL3, ADD3, CHKB, MPPE1, YIPF3, ARL6IP5, TPRG1L,
SLC27A3, MAU2, MAN1A1, MARF1, PLEKHG4, FCGR2B, GRINA, CPEB3, ACOX1, IFNGR2, PLEKHA2, TCIRG1, KLHL20, BBS1, MC1R, TFPI, KLHL42, TMEM120A, TRIP4, CBX7, ST13P5, VAMP1, TMEM91, EEF1A2, NECAB3,
OCRL, RBMX2, MADD, PPP1R3E, HPCAL1, HMBOX1, LYRM1, TTLL3, APOBEC3B, CMIP, KLF13, NLGN2, MXD1, RNF146, KLHDC2, LNX2, ZNF426, KDM3A, HPS4, HERPUD1, TOM1, C2CD5, DNAJB2, UGP2, ERGIC3,
CD68, CHURC1, BRPF3, RTL6, GATAD1, TRAK2, YIPF6, TMEM116, PAIP2, PTTG1IP, FCHO2, CSAD, WDR74, ARHGAP18, DMTN, FBXW4, ACAD10, FBXL20, RNF13, CSRNP1, YPEL3, STAT2, GABARAPL1, EPHB6, SIRT5,
AHNAK, MAPK14, ITGB5, NINJ2, PSME1, RBM5, APBA3, ADM, ITGA5, CCNL1, STYXL1, DNAL4, ATG12, ATP2A3, GPSM1, CSF2RA, PCGF1, MVP, ZMYND11, CMTM3, RAB2B, PLAG1, ANKFY1, ZKSCAN4, CFAP36,
CTBS, ZBTB4, FOXO3, KIFAP3, IGFL4, SEMA4C, KRCC1, CHCHD7, RASA1, FAM178B, RAC2, TMEM191C, DUSP8, SLC43A3, CTPS2, TMEM145, VCPIP1, LRRC37B, WDR37, SKAP2, ZFAND1, PLA2G4B, ZSCAN26, NAPB, H4C13,
UBXN11, ZNF524, BRD8, APH1B, SPG11, PGGHG, VEGFA, GPX1, DSTYK, BBS7, ZKSCAN3, NTRK1, IGBP1C, QPRT, VPS41, ARID4B, PPP1R21, RAB32, ACYP2, MVB12A, SFXN5, CERT1, BCL7C, SEC24D, RHOBTB3,
ACAP2, BSDC1, FNDC3A, MIGA2, CSNK2A2, CCBE1, ACTN4, CPT2, SENP7, MOSPD2, GPSM3, NCKAP1L, NPEPPS, CRELD1, OSGEPL1, STK36, IL17RD, CYB5A, TIMP1, PLCG2, CREG1, IGFBP4, GOLPH3L, HPS3, IGFL2,
OPTN, TCEA2, WHR1, ATG14, STX16, RAB40C, RTKN, PLD3, TMEM44, SGK1, GAB2, TFIP11, TMEM97, RAB24, NGLY1, EVI2B, MAN1B1, SHARPIN, RNF144A, ELAPOR2, PLSCR3, RABL2B, ARID3A, FECH, GMPPA,
SPTAN1, MAN2B2, ACSS2, TDRD7, TMEM219, GSTT1, ECH1, TSPAN31, AKR1C2, TMCO6, HEXD, CYBRD1, UFL1, JMJD7-PLA2G4B, SP4, ALAD, TNFAIP8, LHPP, ASB8, MANBAL, SLC5A8, PAQR8, SAMSN1, MBD6, GMPR2,
WNK1, CASP5, RHBDF1, HAX1, CEP290, RRAS, LCMT1, ST3GAL3, H2AC18, NEK1, DCAF6, ZDHHC12, ANKZF1, STXBP2, KIAA0319L, ESYT2, SMARCA1, DTWD2, ALOX5, ARID4A, KYNU, GSTM4, NCOA4, CCDC90B, CORO7,
H4C8, PSAP, PHC2, CCNY, OS9, UBE2L6, P2RX4, MED15, ATP7B, IGBP1, DYNC2I1, VWA5A, SP110, GSTM5, NUCB1, ZNF791, APBB3, LAPTM4B, IRF2BP2, KBTBD3, USP49, LIMS1, UBE3B, ZNF358, DGUOK,
SLC40A1, LACTB, ACADVL, NISCH, TYK2, LHFPL6, TUBB2B, PKM, ZNF124, OXR1, TNFRSF10A, KHNYN, BIN1, DEF8, SMN1, ALDH6A1, ZER1, ZFAND3, CPS1, TMEM156, CCDC24, NINJ1, LAMP2, ATXN1, TENT5C,
ARL16, CD69, RPL17, CFH, ILK, JAK1, CDK19, MSRB2, LEMD2, NFE2L3, NMT2, CHMP5, RBL2, DRC4, DHX40, MAP1A, H4C4, ZNF446, ST13, PNPLA7, RAB5B, MSH5, RAB4B, COPB1, NFIX,
MOB3C, TNFRSF10C, FCGR2A, CNOT8, PIK3R1, SPTLC1, BLZF1, TXNIP, PTGR2, TRADD, PEX11G, ZMIZ1, CYB5D2, CHD9, VPS28, SERPINB1, CASP4, DOP1B, STAT1, RHBDL2, ZNF395, AFF1, RABL2A, TLCD5, ZNF18,
RAB29, MAP3K12, ANKRD10, TM2D1, ACOX3, CD83, NDRG1, DDX59, LAPTM5, IRF9, DENND6B, ZNF557, WDR13, PFKP, BCKDK, CLCN3, ELAVL1, MEX3B, NFYB, PDCD4, AXL, GPI, ERGIC1, POLD4, ADCK5,
TUBB1, LTBP4, FXR2, ZBTB34, FBXL13, SFT2D3, NHLRC3, TRIOBP, ZFP36, TMEM80, RALGAPA1, HMG20B, PLPP6, LRRC37A3, RINL, TTC14, CERK, ABI2, DERA, PFDN5, RCSD1, H4C9, TM7SF2, ZNF436, PPARD,
DOCK8, FAM111A, DLK1, LRCH2, ULK1, DUSP10, VPS37D, FOXO4, SECISBP2L, CAPN12, TMUB2, KLHL24, RXRA, TINF2, LRRC37A, FCGR2C, ZNF558, HSD17B4, DENND4C, KLF6, COX19, CD46, TAF1D, AKR1C1, SUMF1,
ARHGEF19, CCNDBP1, H4C2, DAPK1, TMEM9, RHPN2P1, RPL15, TP53INP1, CLK1, YJU2B, GSDME, PILRB, ETV5, CCL5, COL18A1, CC2D1A, ACBD3, FOXJ2, MAGED2, H3C15, FSTL3, ALDOA, SLC2A14, TANK, FBXL3,
ABCC4, FAM13A, FLNB, UNC93B1, CDKN1A, BIRC3, ARNT, ZNF585A, CTNNBIP1, INTS8, PTK2B, AKAP11, HNRNPU, HERPUD2, PNPLA8, TNFSF14, CRBN, STARD10, TAP1, CFLAR, WWP1, HDAC6, CCS, NR1H3, CRIPT,
TMEM59, TIPARP, RASSF7, MAP2K5, SH3BGRL3, PAM, APOBEC3D, N4BP1, CRYZL1, ZNF786, WDR47, EPN2, PARP4, GOLGB1, PCDHGB6, RMND5B, FUCA1, PLD1, LBH, STX3, PNPLA6, PDIA5, LETMD1, ANKRA2, COQ8A,
PNPLA2, CA8, ATP8B2, DCP2, CTDSP2, SLC36A1, CTSF, NKTR, CAPRIN2, PLCXD1, PPCS, EZR, TUT4, SYF2, RNFT2, CIRSR, BHLHE40, GRN, ZNF670, SHROOM4, PAN3, ARHGAP25, SPATA7, PHKA2, RAB4A,
ARRDC4, STAT6, ANKRD33, NUB1, DDX17, GRAMD1A, POLR3GL, PLAUR, PCYOX1L, CDKL3, NOP53, RHPN2, GSTM1, ZBTB43, CSTB, ENPP3, WDSUB1, PRMT2, ZNF483, ARHGEF18, SMAD3, CEBPD, SLC6A8, MKNK2, TSLIG3C,
ABCB7, DPM3, SPI1, RUNX1, CD99L2, RHBDD1, PCMTD2, RPL37, ACAA2, H2AC25, SLC46A3, GALNT3, PTGS1, TMEM134, CRTC2, F11R, BRI3, NLRP2, ZP3, PWWP2A, DMTF1, BCOR, EXOC7, WDFY1, YIPF5,
ST3GAL5, CEP57, RGL2, RBCK1, TMEM135, ID2, PCED1A, KDELR3, WBP2, FHIP2A, DPYSL2, SH3GLB2, SYTL4, ZFYVE26, SAT1, FKBP8, PRPSAP1, BIN3, FBXO38, SSTR2, S100A10, B9D2, DMXL1, H4C3, OGA,
PIP5K1C, NBEAL2, UBR2, ARG2, TMLHE, DUSP28, CLDND1, UCN, POMT1, SERPINI1, DMXL2, HSPA1L, ACOT8, SIRT2, CHD6, SERPINB6, INTU, ATG16L2, SELENON, SNX25, CTSD, CTSB, LY6E, NFIB, RABGAP1,
CARD11, PRDX5, KIF13B, KLHL7, KIF2A, IL11RA, PPM1M, PHTF1, DENND10P1, VGLL4, TRANK1, AGBL5, HEATR5B, CCDC28A, TMEM191B, CHM, XRCC2, SLC9A8, RPL28, CLDN15, RFFL, LUC7L3, NCOA1, UROS, LRP10,
H4C6, GLT8D1, RNASEL, TMEM101, SLC67A1, TOR1AIP1, NPEPL1, GLO1, CCDC136, TGOLN2, CD37, TRPT1, MPP1, TADA3, PPP1R15A, TNFRSF10D, CCPG1, ITGB2, KEL, MAPK3, TAPBP, TPM2, TRIP11, MOAP1, ABHD8,
RAB13, CFAP74, GABARAPL3, STX5, HEY1, PRCP, CDKN1B, KLHL28, PHYH, MINDY4, SUN1, ZNF585B, EPB41, UNK, ABHD5, ZNF562, SLU7, SNAP23, SKIC2, ICA1, FYB1, CNEP1R1, SCYL3, STN1, PHF11,
FUBP3, HERC2, GAB4, ATM, EXO5, MKNK1, ITM2A, PIGP, PROS1, PAN2, DMAC2L, USO1, ABCG1, LPXN, DRAM2, XRN1, GBA1, PICK1, TMOD1, HOOK2, RB1CC1, PLEKHM1, APOBEC3G, TAX1BP3, ZFYVE1,
WDR27, POFUT2, ZCWPW1, PINK1, COG6, CISH, ZNF579, H2AC4, DDAH2, BBS10, GOLGA5, RWDD2A, HAUS4, CYB5R1, IRF7, DHRS1, MINDY1, PPOX, MORN2, MAN1A2, ARID3B, DGCR2, UBXN6, NIPA1, TSC1,
SPATA2L, AKR1B1, FAM8A1, RXRB, TDRD1, IFI35, PEDS1-UBE2V1, BAZ2B, FIG4, TTC3, ERCC1, GDI1, TMEM106B, MAP3K8, GDE1, ANKRD9, APAF1, DNM2, PHYKPL, CPNE1, SLC35D2, KLHL27, PPP1R18, KDM4B, APOBEC3F,
APPL2, HMGCL, ANO10, ZNF561, MIB2, NEU1, CHST2, DYNC2LI1, PRKAB2, FCRLB, HSD17B11, ABI1, MGAT1, BLCAP, PLTP, ICAM5, NPL, SLC25A37, STRN, YPEL5, AKR1C4, H4C16, RTN2, CLK4, ITSN1,
SNAPC1, TSPAN32, DENND5A, GSTM2, H4C14, PNCK, NPC2, ZNF280D, TNFRSF14, SEMA4B, LMF2, KCTD13, WBP1, AP1G2, ZNF266, UBE4A, ALAS2, MTCP1, RAB3IP, SLC4A5, LPAR2, ANKMY1, TERF1, SMAD6, PIP4K2B,
IDS, ZNF136, DENR, DLGAP4, CAMLG, DCAF11, NSUN3, MYH9, ERP29, BMP1, P4HA2, H3C13, UBE2H, MBNL2, PPBP, RPS29, MOB3A, PEX6, H4C5, LRRC56, STXBP5, CTSA, PYCARD, BRSK1, NCALD,
GNS, CUL4B, OSBPL2, SLC2A3, TOX4, SGF29, RABGAP1L, MIGA1, RBBP6, RRAGA, H4C15, TRIM21, STX8, CLSTN1, ZNF513, RAPGEF1, H4C12, ANKRD39, NAGK, CREBBP, BBS2, MFSD11, ACTR1B, MAGT1, ST13P4,
VAMP2, BICRAL, ZSWIM4, PMPCB, SNX10, ZSWIM3, FGFR1OP2, SERINC3, KIAA1191, PEDS1, RETSAT, CCDC121, RNF10, PIEZO1, STRIP2, OGT, DGAT1, MOV10, RGS2, GPRC5C, ATOSB, YIPF4, PPP6R2, TMEM144, PYGL,
BAG6, FAM234A, SMN2, CD52, IGFL3, BTG2, TNFRSF10B, BIRC2, GRIPAP1, WDR19, MTMR3, TUFT1, PPP2R3A, QSOX1, HS1BP3, RIOK3, FBXO8, H4C11, HAGH, MZF1, TRIB1, ACAD11, MAST3, TXNRD2, ADA,
JMJD1C, EPHX2, LRRC37A2, CNTRL, H2AC19, APPBP2, APOBEC3H, NRBP2, LRRC57, TENT5A, ELP4, CD53, RNF213, EGFL7, KIAA0753, CHMP2A, COMMD6, H3C2, PARVB, DNASE2, PALM, TMEM17, CEP63, VANGL2, IRS2,
ZNF277, H2AC8, EXOC4, TRIM11, SLC41A3, H2BC5, TMEM51, DPP8, HELZ2, FAM171A1, MANBA, H3C14, FHIP2B, MYLIP, RRAGB, GEMIN8, CORO1B, ZSWIM8, MBD4, COG3, SPIDR, CCDC91, LMOD3, CDK5RAP3, ATP6V1H,
H4C1, ADAP1, KATNIP, METRNL, MAPK8IP3, DNASE1L1, RABAC1, PRKAR1A, ADARB1, COL4A5, PXN, ACER3, ARHGEF6, WASHC3, PLEKHA4, NICN1, ANO8, ZNF250, FNBP1, IFFO1, SPSB3, RCOR3, ALS2, PCMTD1, NLRP7,
TNFSF13B, S100A6, S100A13, ZNF451, RASSF1, AKR1C3, ELP6
